Mnk1/MKNK1
Homo sapiens, PTMsigDB

Category: kinase substrate sites curated by PhosphoSitePlus

Substrates and sites (5):
- EIF4E (eukaryotic translation initiation factor 4E): S209
- HNRNPA1 (heterogeneous nuclear ribonucleoprotein A1): S192; S364; S363; S362
- PNPLA8 (patatin like domain 8, phospholipase A2): S511
- SFPQ (splicing factor proline and glutamine rich): S283; S8
- SPRY2 (sprouty RTK signaling antagonist 2): S112; S121
